Organism: Bos taurus
Source: Gene Ontology annotations
Aspect: biological process
Evidence codes: IBA biological aspect of ancestor; IEA electronic annotation

Genes annotated directly (3):
- DZANK1 (double zinc ribbon and ankyrin repeat domains 1): involved in, IBA
- RORB (RAR related orphan receptor B): involved in, IEA
- TH (tyrosine hydroxylase): involved in, IEA

Further genes annotated to more specific terms (5):
RP1 THY1 SAMD7 NRL CRB2

GO term: eye photoreceptor cell development
Development of a photoreceptor, a sensory cell in the eye that reacts to the presence of light. They usually contain a pigment that undergoes a chemical change when light is absorbed, thus stimulating a nerve.
Identifier: GO:0042462
Parent terms: is a photoreceptor cell development; part of eye photoreceptor cell differentiation
Child terms with annotated genes: retinal rod cell development (4); retinal cone cell development (4)
